# embryonic/larval optic lobe

Organism: Drosophila melanogaster
Source: FlyBase phenotype annotations (phenotypic class, or the anatomical structure affected)

Region of the embryonic or larval brain that contains the neuroepithelial cells that will give rise to the adult optic lobe, and the larval optic neuropil that processes visual information in the larva.

Genes whose perturbation gives this phenotype (53):
- Abd-B (Abdominal B): Abd-B<UAS.cUa> (somatic clone, third instar larval stage) PMID:27381228
- aos (argos): aos<Δ7> PMID:10357938; aos<p2> PMID:8834476
- Aos1 (Activator of SUMO 1): Aos1<N1> (third instar larval stage) PMID:22745316; Aos1<N2> (third instar larval stage) PMID:22745316
- aph-1 (anterior pharynx defective 1): aph-1<5072> (third instar larval stage) PMID:22038743
- babo (baboon): babo<9> (somatic clone) PMID:18171686; babo<AΔ7> (larval stage) PMID:38913612; babo<CΔ1> (larval stage) PMID:38913612; 2 more
- bif (bifocal): bif<R47> PMID:16280124
- btd (buttonhead): btd<XG> (embryonic stage) PMID:28306063
- Col4a1 (Collagen type IV alpha 1): Col4a1<del.hs> PMID:28306099
- CSN5 (COP9 signalosome subunit 5): CSN5<quo-2> PMID:11779478
- dap (dacapo): dap<4> (third instar larval stage) PMID:10660675
- daw (dawdle): daw<ex32> PMID:18171686
- DCP2 (Decapping protein 2): DCP2<tb> (larval stage) PMID:32591349
- dlg1 (discs large 1): dlg1<7> PMID:2471660
- dock (dreadlocks): dock<04723> (somatic clone) PMID:12702880; dock<13421> PMID:12702880
- dpn (deadpan): dpn<1> (third instar larval stage) PMID:10660675
- ds (dachsous): ds<05142> (late third instar larval stage) PMID:25074684
- E2f1 (E2F transcription factor 1): E2f1<91> PMID:10603353; E2f1<rM729> PMID:10603353
- egh (egghead): egh<3> PMID:16182276; egh<7> PMID:16182276
- ems (empty spiracles): ems<1> PMID:1376248; ems<3> (embryonic stage) PMID:28306063
- ex (expanded): ex<l2ey>
- eya (eyes absent): eya<cli-IID> (somatic clone, third instar larval stage) PMID:27381228
- fzy (fizzy): fzy<4> (larval stage, somatic clone) PMID:24598157
- Gyc88E (Guanylyl cyclase at 88E): Gyc88E<V474M> (larval stage) PMID:39185012
- hth (homothorax): hth<Meis1-P2> (somatic clone, third instar larval stage) PMID:24924198
- ida (imaginal discs arrested): ida<PL17> (third instar larval stage) PMID:16749923
- InR (Insulin-like receptor): InR<353> (somatic clone) PMID:12702880; InR<ex15> (somatic clone) PMID:12702880
- Kdm5 (Lysine demethylase 5): Kdm5<10424> PMID:11014813
- l(1)dd3 (lethal (1) discs degenerate 3): l(1)dd3<1>
- l(2)gl (lethal (2) giant larvae): l(2)gl<1> PMID:11167131
- l(3)hem (lethal (3) hematopoiesis missing): l(3)hem<1> PMID:8192334
- l(3)LVC73: l(3)LVC73<LVC73> (third instar larval stage) PMID:16749923
- l(3)mbt (lethal (3) malignant brain tumor): l(3)mbt<GM76> (third instar larval stage) PMID:21857667; l(3)mbt<ts1> (heat sensitive) PMID:2518684
- l(3)PL13: l(3)PL13<PL13> (third instar larval stage) PMID:16749923
- Mad (Mothers against dpp): Mad<B1> PMID:8681796
- Nup154 (Nucleoporin 154kD): Nup154<01501> PMID:10511559; Nup154<k08204> PMID:10511559; Nup154<2> PMID:10511559
- O-fut1 (O-fucosyltransferase 1): Ofut1<2834> (third instar larval stage) PMID:22038743
- Orc6 (Origin recognition complex subunit 6): Orc6<35> PMID:19541634
- pasha (partner of drosha): pasha<KO> PMID:19047376
- Pcl (Polycomblike): Pcl<3-78.38> (somatic clone, third instar larval stage) PMID:27381228; Pcl<27T7> (somatic clone, third instar larval stage) PMID:27381228
- Raf (Raf oncogene): Raf<7> (maternal effect) PMID:2516795; Raf<C2Z2> (maternal effect) PMID:2516795; Raf<11> (maternal effect) PMID:2516795
- rho (rhomboid): rho<9> (posterior) PMID:10357938; rho<hs.PSt> PMID:10357938
- Sce (Sex combs extra): Sce<1> (somatic clone, third instar larval stage) PMID:27381228
- Shmt (Serine hydroxymethyl transferase): Shmt<m3-5> (larval stage) PMID:36896963
- SmD3 (Small ribonucleoprotein particle protein SmD3): SmD3<k09037> PMID:12072471
- spi (spitz): spi<1> (posterior) PMID:10357938
- Sps1 (Selenophosphate synthetase 1): Sps1<k11320> PMID:10444382
- su(f) (suppressor of forked): su(f)<8> (heat sensitive) PMID:10354470
- Su(var)205 (Suppressor of variegation 205): Su(var)205<unspecified> PMID:10835392
- TBC1D23 (TBC1 domain family member 23): TBC1D23<KO> PMID:31242864
- tll (tailless): tll<l49> PMID:10357938; tll<hs.PS> PMID:10357938
- tor (torso): tor<4> (embryonic stage) PMID:28306063
- trol (terribly reduced optic lobes): trol<G0271> PMID:12203732
- tws (twins): tws<j11C8> (somatic clone) PMID:19374896

Further genes annotated to more specific terms (40):
aPKC, asp, ben, ChAT, da, dally, Delta, disco, diva, dpp, eddy, emc, Eph, Ephrin, ey, gish, hh, klu, limbo, LpR1, mnb, msn, N, not, numb,
Optix, PCNA, Reph, repo, RPA2, RPA3, scrib, shg, sli, Smox, so, sol, Su(H), Treh, wg

Identifier: FBbt:00001930
Synonyms: larval optic lobe
Parent terms: is a multi-tissue structure; part of larval protocerebrum
Child terms with annotated genes: medulla anlage (17); lamina anlage (22); larval optic anlage (24); larval optic neuropil (1); optic neuroblast (3); optic lobe neuroepithelial cell (5)
